Organism: Gallus gallus
Source: Gene Ontology annotations
Aspect: biological process
Evidence codes: IBA biological aspect of ancestor; IEA electronic annotation; ISS sequence or structural similarity

Genes annotated directly (3):
- AP3M1 (adaptor related protein complex 3 mu 1 subunit): involved in, IEA; ISS
- DTNBP1 (dystrobrevin binding protein 1): involved in, ISS
- SPAST (spastin): involved in, ISS

Genes annotated directly: involved in, IBA (4):
- ARL8A (ADP ribosylation factor like GTPase 8A)
- ARL8B (ADP ribosylation factor like GTPase 8B)
- A0A8V0YM68
- ARL8BL (ADP-ribosylation factor-like 8B-like)

Genes annotated directly: involved in, IEA (11):
AP3B2, AP3D1, AP3M2, AP3S1, BLOC1S1, BLOC1S2, BLOC1S5, BLOC1S6, MGARP, NEFL, RAB21

Further genes annotated to more specific terms (6):
DLG2 HSPB1 KIF5B LOC107050879 MAP1A NETO1

GO term: anterograde axonal transport
The directed movement of organelles or molecules along microtubules from the cell body toward the cell periphery in nerve cell axons.
Identifier: GO:0008089
Synonyms: anterograde axon cargo transport
Parent terms: is a axonal transport
Child terms with annotated genes: anterograde synaptic vesicle transport (10); anterograde axonal transport of mitochondrion (2); anterograde axonal protein transport (4)
